GO term: ubiquitin-like protein ligase activity
Species: Homo sapiens
Database: Gene Ontology annotations
Description: Catalysis of the transfer of a ubiquitin-like protein (ULP) to a substrate protein via the reaction X-ULP + S = X + S-ULP, where X is either an E2 or E3 enzyme, the X-ULP linkage is a thioester bond, and the S-ULP linkage is an isopeptide bond between the C-terminal glycine of ULP and the epsilon-amino group of lysine residues in the substrate.
Identifier: GO:0061659
Synonyms: small conjugating protein ligase activity
Parent terms: is a ubiquitin-like protein transferase activity
Child terms with annotated genes: Atg8-family ligase activity (3); ubiquitin protein ligase activity (389); ISG15 ligase activity (3); NEDD8 ligase activity (3); SUMO ligase activity (16); UFM1 ligase activity (1)
Aspect: molecular function
Further genes annotated only to more specific terms: 404
Evidence codes: IBA biological aspect of ancestor; IDA direct assay

Genes annotated directly (2):
- TRIM13 (tripartite motif containing 13): enables, IDA PMID:21333377
- PML (PML nuclear body scaffold): enables, IBA
